tubulin deacetylase activity
Macaca mulatta, Gene Ontology annotations

Catalysis of the reaction: N-acetyl(alpha-tubulin) + H2O = alpha-tubulin + acetate.

Identifier: GO:0042903
Parent terms: is a hydrolase activity, acting on carbon-nitrogen (but not peptide) bonds, in linear amides; is a protein lysine deacetylase activity
Aspect: molecular function
Evidence codes: IBA biological aspect of ancestor; IEA electronic annotation

Genes annotated directly (2):
- SIRT2 (sirtuin 2): enables, IEA
- HDAC6 (histone deacetylase 6): enables, IEA; IBA
